Organism: Homo sapiens
Source: Enrichr library lncHUB lncRNA Co-Expression
Set type: genes whose expression correlates most with the named gene across public RNA-seq samples
Resource: https://amp.pharm.mssm.edu/lnchub/

Genes (100):
- ABCA7 (ATP binding cassette subfamily A member 7)
- ACTR5 (actin related protein 5)
- ACYP1 (acylphosphatase 1)
- ADAP1 (ArfGAP with dual PH domains 1)
- ADISSP (adipose secreted signaling protein)
- ADRM1 (ADRM1 26S proteasome ubiquitin receptor)
- ANO9 (anoctamin 9)
- AP5Z1 (adaptor related protein complex 5 subunit zeta 1)
- ARFRP1 (ARF related protein 1)
- BAIAP2L2 (BAR/IMD domain containing adaptor protein 2 like 2)
- BATF2 (basic leucine zipper ATF-like transcription factor 2)
- BRICD5 (BRICHOS domain containing 5)
- CAPN10 (calpain 10)
- CDC25B (cell division cycle 25B)
- CDK5RAP1 (CDK5RAP1 mitochondrial tRNA methylthiotransferase)
- CENATAC (centrosomal AT-AC splicing factor)
- CENPB (centromere protein B)
- CKLF (chemokine like factor)
- CKLF-CMTM1 (CKLF-CMTM1 readthrough)
- COX19 (cytochrome c oxidase assembly factor COX19)
- CXCL3 (C-X-C motif chemokine ligand 3)
- DDX39A (DExD-box helicase 39A)
- EIF2S2 (eukaryotic translation initiation factor 2 subunit beta)
- EME1 (essential meiotic structure-specific endonuclease 1)
- ENTR1 (endosome associated trafficking regulator 1)
- EPS8L3 (EPS8 signaling adaptor L3)
- EXOSC8 (exosome component 8)
- FAM174C (family with sequence similarity 174 member C)
- FAM50A (family with sequence similarity 50 member A)
- FANCA (FA complementation group A)
- GPR35 (G protein-coupled receptor 35)
- IL15RA (interleukin 15 receptor subunit alpha)
- ILKAP (ILK associated serine/threonine phosphatase)
- IQGAP3 (IQ motif containing GTPase activating protein 3)
- IRF3 (interferon regulatory factor 3)
- ITPA (inosine triphosphatase)
- KLF16 (KLF transcription factor 16)
- KLHDC4 (kelch domain containing 4)
- KRTAP5-1 (keratin associated protein 5-1)
- LSM7 (LSM7 homolog, U6 small nuclear RNA and mRNA degradation associated)
- LSMEM2 (leucine rich single-pass membrane protein 2)
- MCTS1 (MCTS1 re-initiation and release factor)
- MICALL2 (MICAL like 2)
- MITD1 (microtubule interacting and trafficking domain containing 1)
- MLKL (mixed lineage kinase domain like pseudokinase)
- MRGBP (MRG domain binding protein)
- MRPS5 (mitochondrial ribosomal protein S5)
- MST1R (macrophage stimulating 1 receptor)
- MUC13 (mucin 13, cell surface associated)
- MXD3 (MAX dimerization protein 3)
- NAA10 (N-alpha-acetyltransferase 10, NatA catalytic subunit)
- NCLN (nicalin)
- NOC4L (nucleolar complex associated 4 homolog)
- NOL12 (nucleolar protein 12)
- NOP56 (NOP56 ribonucleoprotein)
- NT5C (5', 3'-nucleotidase, cytosolic)
- NT5C3A (5'-nucleotidase, cytosolic IIIA)
- OGFR (opioid growth factor receptor)
- PAXX (PAXX non-homologous end joining factor)
- PHLDA2 (pleckstrin homology like domain family A member 2)
- PMFBP1 (polyamine modulated factor 1 binding protein 1)
- POMP (proteasome maturation protein)
- PPIA (peptidylprolyl isomerase A)
- PPP1R35 (protein phosphatase 1 regulatory subunit 35)
- PRELID1 (PRELI domain containing 1)
- PSMB10 (proteasome 20S subunit beta 10)
- PSMC3IP (PSMC3 interacting protein)
- PSMG3 (proteasome assembly chaperone 3)
- PTGES2 (prostaglandin E synthase 2)
- PTTG1 (PTTG1 regulator of sister chromatid separation, securin)
- PTTG2 (pituitary tumor-transforming 2)
- RBCK1 (RANBP2-type and C3HC4-type zinc finger containing 1)
- RBMX2 (RNA binding motif protein X-linked 2)
- RELL2 (RELT like 2)
- RIN1 (Ras and Rab interactor 1)
- RP9 (RP9 pre-mRNA splicing factor)
- RPL21 (ribosomal protein L21)
- RPL35 (ribosomal protein L35)
- RPL36A (ribosomal protein L36a)
- RTEL1 (regulator of telomere elongation helicase 1)
- RTEL1-TNFRSF6B (RTEL1-TNFRSF6B readthrough (NMD candidate))
- S100A10 (S100 calcium binding protein A10)
- SH3BGRL3 (SH3 domain binding glutamate rich protein like 3)
- SIRT6 (sirtuin 6)
- SLA2 (Src like adaptor 2)
- SLC12A9 (solute carrier family 12 member 9)
- SLC26A6 (solute carrier family 26 member 6)
- SLC68A1 (solute carrier family 68 member 1)
- SLCO4A1 (solute carrier organic anion transporter family member 4A1)
- SNRPB (small nuclear ribonucleoprotein polypeptides B and B1)
- SPACA4 (sperm acrosome associated 4)
- STX10 (syntaxin 10)
- TAFAZZIN (tafazzin, phospholipid-lysophospholipid transacylase)
- TCIRG1 (T cell immune regulator 1, ATPase H+ transporting V0 subunit a3)
- TNFRSF25 (TNF receptor superfamily member 25)
- TOR4A (torsin family 4 member A)
- TRMU (tRNA mitochondrial 2-thiouridylase)
- TSLIG1 (tRNA splicing ligase complex subunit 1)
- UBXN11 (UBX domain protein 11)
- UQCC2 (ubiquinol-cytochrome c reductase complex assembly factor 2)

Gene list: LINC01730
